Enlarged polycystic ovaries
Homo sapiens, DisGeNET, all sources

UMLS: C4024641
Class: Disease or Syndrome

Score 0.1 to 0.3 (18):
AKT1, CYB5A, CYP11B1, CYP17A1, CYP19A1, ESR1, FSHR, HSD3B2, PIK3CA, POR, PRKAR1A, PTEN, SDHB, SDHC, SDHD, STK11, SEC23B, KLLN
